Organism: Homo sapiens
Source: KEA3, The Kinase Library library
Content: substrates predicted from peptide-array kinase motifs

Predicted substrates (66):
- CAPN2 (calpain 2)
- FHIT (fragile histidine triad diadenosine triphosphatase)
- LY6G6F (lymphocyte antigen 6 family member G6F)
- THEMIS2 (thymocyte selection associated family member 2)
- ABCF1 (ATP binding cassette subfamily F member 1)
- ARAP3 (ArfGAP with RhoGAP domain, ankyrin repeat and PH domain 3)
- TWF1 (twinfilin actin binding protein 1)
- PRRC2A (proline rich coiled-coil 2A)
- SH2D2A (SH2 domain containing 2A)
- SCARF1 (scavenger receptor class F member 1)
- ARHGAP33 (Rho GTPase activating protein 33)
- PRPF31 (pre-mRNA processing factor 31)
- LRP6 (LDL receptor related protein 6)
- IFITM3 (interferon induced transmembrane protein 3)
- COPB2 (coat protein complex I subunit beta 2)
- VAV2 (vav guanine nucleotide exchange factor 2)
- LAX1 (lymphocyte transmembrane adaptor 1)
- PTPRB (protein tyrosine phosphatase receptor type B)
- PAG1 (phosphoprotein membrane anchor with glycosphingolipid microdomains 1)
- RABGAP1L (RAB GTPase activating protein 1 like)
- CD226 (CD226 molecule)
- TOM1L1 (target of myb1 like 1 membrane trafficking protein)
- PIK3R2 (phosphoinositide-3-kinase regulatory subunit 2)
- SKAP2 (src kinase associated phosphoprotein 2)
- ARHGAP35 (Rho GTPase activating protein 35)
- RABL6 (RAB, member RAS oncogene family like 6)
- ARHGEF40 (Rho guanine nucleotide exchange factor 40)
- PTK2B (protein tyrosine kinase 2 beta)
- SLC39A3 (solute carrier family 39 member 3)
- MAGED2 (MAGE family member D2)
- IKZF3 (IKAROS family zinc finger 3)
- CD22 (CD22 molecule)
- TIAM1 (TIAM Rac1 associated GEF 1)
- LAT (linker for activation of T cells)
- ANKLE2 (ankyrin repeat and LEM domain containing 2)
- ARHGDIA (Rho GDP dissociation inhibitor alpha)
- LPP (LIM domain containing preferred translocation partner in lipoma)
- FCRL4 (Fc receptor like 4)
- PARD3 (par-3 family cell polarity regulator)
- VAV1 (vav guanine nucleotide exchange factor 1)
- PTPRJ (protein tyrosine phosphatase receptor type J)
- GCSAML (germinal center associated signaling and motility like)
- SKAP1 (src kinase associated phosphoprotein 1)
- IFITM2 (interferon induced transmembrane protein 2)
- ZNF598 (zinc finger protein 598, E3 ubiquitin ligase)
- ALOX5 (arachidonate 5-lipoxygenase)
- ARAP2 (ArfGAP with RhoGAP domain, ankyrin repeat and PH domain 2)
- FCRL3 (Fc receptor like 3)
- PALMD (palmdelphin)
- INPPL1 (inositol polyphosphate phosphatase like 1)
- PRRC2B (proline rich coiled-coil 2B)
- PRRG1 (proline rich and Gla domain 1)
- FGD6 (FYVE, RhoGEF and PH domain containing 6)
- U2SURP (U2 snRNP associated SURP domain containing)
- LSM14B (LSM family member 14B)
- STK4 (serine/threonine kinase 4)
- HCLS1 (hematopoietic cell-specific Lyn substrate 1)
- KIT (KIT proto-oncogene, receptor tyrosine kinase)
- KLC3 (kinesin light chain 3)
- CHN2 (chimerin 2)
- ARRDC3 (arrestin domain containing 3)
- MCEMP1 (mast cell expressed membrane protein 1)
- ARHGDIB (Rho GDP dissociation inhibitor beta)
- VPS28 (VPS28 subunit of ESCRT-I)
- CENPE (centromere protein E)
- GCSAM (germinal center associated signaling and motility)

Kinase: EPHA7 (EPH receptor A7)
